response to mitotic G2 DNA damage checkpoint signaling
Nakaseomyces glabratus CBS 138, Gene Ontology annotations

A process that occurs in response to signals generated as a result of mitotic G2/M transition DNA damage checkpoint signaling.

Identifier: GO:0072435
Synonyms: mitotic G2/M transition DNA damage checkpoint effector process; response to mitotic G2/M transition DNA damage checkpoint signaling; response to signal involved in mitotic G2/M transition DNA damage checkpoint
Parent terms: is a response to mitotic cell cycle checkpoint signaling; is a response to G2 DNA damage checkpoint signaling
Aspect: biological process
Evidence codes: IEA electronic annotation

Genes annotated directly (1):
- CAGL0H07535g: acts upstream of or within, IEA
